Gene list: merozoite
Species: Homo sapiens
Database: Harmonizome dataset TISSUES Text-mining Tissue Protein Expression Evidence Scores
Description: A protozoan cell that arises from the schizogony of a parent sporozoan and may enter either the asexual or sexual phase of the life cycle. (BRENDA Tissue and Enzyme Source Ontology, BTO_0002272)
Set type: tissue
Association: protein-tissue associations from automated text-mining of biomedical literature
Measurement: association by text-mining

Genes (218):
BAG1, BAG5, ACKR1, GPAT3, GYPE, CD2, GYPA, NELFE, TPO, ENO1, RHOBTB2, SRCAP, CST1, GYPC, KRT83, SURF4, FYB1, NANP, PIGW, SKA3, MCF2, DERA, CD4, HSPA4, G6PD,
PIGV, EPB41, CD79A, SRI, LPO, ZFP1, GET1, RPL23, PIGL, CD99, GLB1, ATP13A1, RBSN, PUS1, BSG, PCSK6, CACTIN, DHFR, RHBDL1, FDFT1, RPS12, LDHA, GPI, DOHH, PARVA,
MSH2, SEMA7A, RPS17, P4HB, CNOT7, ALB, DPM1, RAP1B, SHMT1, TMOD3, EEF1A1P6, GSTA3, GSTA2, GSTA4, HSPD1, GLYATL1, GSTA1, RPAP3, CFP, HM13, SLC4A1, SALL1, RCAN1, HDAC3, RUVBL1,
NPTN, ENO2, PIGM, CTRL, GNG8, HDAC11, FTL, H2AC20, H2AC19, H2AC18, ABO, FTH1, TNF, CD36, TSPYL2, TGM6, EEF1A1, CEMP1, MGAT4C, SHMT2, SERP1, NACA3P, TSPO, MBOAT2, HTN1,
RUVBL2, GAPDH, CENPV, VARS1, SNX9, RANBP1, METAP1, SCARB2, TLR9, ATG3, GALNT12, NEBL, HSP90AA1, CALM2, CALM3, SECISBP2, CALM1, H1-2, NACA, EIF2S1, HLA-B, TUBB, STAT2, RACK1, IFT122,
LIPA, SCARB1, HLA-DRB1, GNLY, GP2, TPR, DHPS, RPL5, PKLR, TP63, NDUFAB1, MAOA, ARPP21, TUBA1A, WNK1, FANCB, PRF1, ABCE1, WASF3, LTA, CYCS, CTSL, RBM17, ANK1, RAB2A,
PKM, UPRT, BCL2A1, ADGRL1, HES1, TLR2, MIF, CTSD, TNFSF15, ASPM, ADSL, PPIG, NCR1, DEK, DYNLL1, METAP2, PALLD, NEU2, RAB11A, CHMP2A, CR1, PODXL, EIF2AK4, PFKM, CAND2,
ELOVL6, TCEA1, TYMS, KLKB1, CD81, PNMA1, GSTM3, SIX5, ASPA, VAV2, SERPINA4, SAG, TARS1, PGK1, WFDC2, GOT1, SERPINH1, CSN1S1, RAE1, DNAH8, ALOX5, CYP2D7, CYP2D6, MERTK, SLK,
ACOT7, HEXD, IDH2, SLC3A1, DHX9, SACS, H2AX, DNAJB1, CCL2, CDIPT, LY75, TPI1, NOS2, NME1-NME2, LCK, SMARCA4, SMARCA2, MAPK1
